Van Esch-O'Driscoll syndrome
Xenopus laevis, Alliance of Genome Resources disease annotations

A syndromic X-linked intellectual disability characterized by variable degrees of intellectual disability, moderate to severe short stature, microcephaly, hypogonadism, and variable congenital malformations that has material basis in hemizygous mutation in the POLA1 gene on chromosome Xp22.1-p21.3.

Identifier: DOID:0111840
Synonyms: MENTAL RETARDATION, X-LINKED, SYNDROMIC, VAN ESCH-O'DRISCOLL TYPE; MRXSVEOD; VEODS; X-LINKED INTELLECTUAL DISABILITY, VAN ESCH TYPE
Parent terms: is a syndromic X-linked intellectual disability; is a X-linked recessive disease
Evidence codes: IEA electronic annotation

Associated genes (1):
- pola1.S (polymerase (DNA directed), alpha 1, catalytic subunit S homeolog): implicated via orthology, IEA based on POLA1 (Hsa)
